Structure: lateral rectus
Species: Danio rerio
Database: Alliance of Genome Resources curated wild-type expression
Description: Extraocular muscle that runs parallel to the long axis of the fish and inserts on the caudal side of the eye at the sclera-corneal .  The lateral rectus muscles originate substantially posterior to the other rectus muscles. The lateral rectus is innervated by the abducens nerve.  The unsegmented paraxial head mesoderm contributes to the lateral rectus.
Identifier: ZFA:0000383
Synonyms: lateral recti; posterior rectus
Parent terms: is a muscle; part of extraocular musculature
Aspect: zebrafish anatomy

Genes expressed here (8):
- msc (musculin (activated B-cell factor-1)): (Larval:Protruding-mouth, RNA in situ) PMID:21347725
- myf5 (myogenic factor 5): (Pharyngula:Prim-15, RNA in situ) PMID:17007832; (Pharyngula:Prim-15, RNA in situ) PMID:19409884; 3 more
- myhz2 (myosin, heavy polypeptide 2, fast muscle specific): (Larval:Day 4, RNA in situ) PMID:23165295
- myod1 (myogenic differentiation 1): (Pharyngula:Prim-15, RNA in situ) PMID:19409884; (Pharyngula:Prim-15, RNA in situ) PMID:17007832; 5 more
- myog (myogenin): (Hatching:Long-pec, RNA in situ) PMID:19409884; (Hatching:Long-pec, RNA in situ) PMID:21288905
- six1b (SIX homeobox 1b): (Larval:Protruding-mouth, RNA in situ) PMID:19409884
- tnni1b (troponin I type 1b (skeletal, slow)): (Larval:Protruding-mouth, RNA in situ) PMID:19602390; (Larval:Day 4, RNA in situ) PMID:19602390
- unc45b (unc-45 myosin chaperone B): (Larval:Protruding-mouth, RNA in situ) PMID:17586488
